Organism: Homo sapiens
Source: Harmonizome dataset HMDB Metabolites of Enzymes
Set type: metabolite
Association: protein-metabolite associations by manual literature curation
Measurement: association by literature curation

Genes (120):
- VAV2 (vav guanine nucleotide exchange factor 2)
- PNPLA2 (patatin like domain 2, triacylglycerol lipase)
- ARHGAP29 (Rho GTPase activating protein 29)
- LPL (lipoprotein lipase)
- TRPC7 (transient receptor potential cation channel subfamily C member 7)
- STAC2 (SH3 and cysteine rich domain 2)
- PCYT1A (phosphate cytidylyltransferase 1A, choline)
- VAV3 (vav guanine nucleotide exchange factor 3)
- TRPC3 (transient receptor potential cation channel subfamily C member 3)
- RASSF1 (Ras association domain family member 1)
- ARHGEF2 (Rho/Rac guanine nucleotide exchange factor 2)
- PRKCI (protein kinase C iota)
- AWAT1 (acyl-CoA wax alcohol acyltransferase 1)
- STAC3 (SH3 and cysteine rich domain 3)
- LIPG (lipase G, endothelial type)
- TRPC6 (transient receptor potential cation channel subfamily C member 6)
- RAF1 (Raf-1 proto-oncogene, serine/threonine kinase)
- CIT (citron rho-interacting serine/threonine kinase)
- PLCB2 (phospholipase C beta 2)
- RACGAP1 (Rac GTPase activating protein 1)
- MOGAT1 (monoacylglycerol O-acyltransferase 1)
- PNLIPRP1 (pancreatic lipase related protein 1)
- PLPP2 (phospholipid phosphatase 2)
- PNLIP (pancreatic lipase)
- UNC13C (unc-13 homolog C)
- RAPGEF2 (Rap guanine nucleotide exchange factor 2)
- UNC13A (unc-13 homolog A)
- BRAF (B-Raf proto-oncogene, serine/threonine kinase)
- DGKG (diacylglycerol kinase gamma)
- GAL3ST1 (galactose-3-O-sulfotransferase 1)
- PNPLA4 (patatin like domain 4, phospholipase and triacylglycerol lipase)
- DAGLA (diacylglycerol lipase alpha)
- KSR2 (kinase suppressor of ras 2)
- DAGLB (diacylglycerol lipase beta)
- VAV1 (vav guanine nucleotide exchange factor 1)
- PLEKHM1P1 (pleckstrin homology and RUN domain containing M1 pseudogene 1)
- STAC (SH3 and cysteine rich domain)
- DGKI (diacylglycerol kinase iota)
- MOGAT2 (monoacylglycerol O-acyltransferase 2)
- MYO9B (myosin IXB)
- PRKD1 (protein kinase D1)
- PLCZ1 (phospholipase C zeta 1)
- SGMS1 (sphingomyelin synthase 1)
- GMIP (GEM interacting protein)
- AWAT2 (acyl-CoA wax alcohol acyltransferase 2)
- RASGRP2 (RAS guanyl releasing protein 2)
- TNS2 (tensin 2)
- PNLIPRP3 (pancreatic lipase related protein 3)
- PNPLA3 (patatin like domain 3, 1-acylglycerol-3-phosphate O-acyltransferase)
- RASGRP3 (RAS guanyl releasing protein 3)
- PRKCG (protein kinase C gamma)
- PLCD3 (phospholipase C delta 3)
- PDZD8 (PDZ domain containing 8)
- RASSF5 (Ras association domain family member 5)
- PRKCA (protein kinase C alpha)
- ROCK1 (Rho associated coiled-coil containing protein kinase 1)
- PLCH2 (phospholipase C eta 2)
- ARHGAP45 (Rho GTPase activating protein 45)
- PRKD2 (protein kinase D2)
- CDC42BPG (CDC42 binding protein kinase gamma)
- PLEKHM3 (pleckstrin homology domain containing M3)
- PLCG1 (phospholipase C gamma 1)
- PLPP1 (phospholipid phosphatase 1)
- CEL (carboxyl ester lipase)
- PRKCH (protein kinase C eta)
- PGS1 (phosphatidylglycerophosphate synthase 1)
- ROCK2 (Rho associated coiled-coil containing protein kinase 2)
- LIPC (lipase C, hepatic type)
- CHN1 (chimerin 1)
- PRKCD (protein kinase C delta)
- LIPF (lipase F, gastric type)
- PLEKHM1 (pleckstrin homology and RUN domain containing M1)
- DGAT2 (diacylglycerol O-acyltransferase 2)
- MOGAT3 (monoacylglycerol O-acyltransferase 3)
- DEF8 (differentially expressed in FDCP 8 homolog)
- RASGRP4 (RAS guanyl releasing protein 4)
- PLCH1 (phospholipase C eta 1)
- PLCE1 (phospholipase C epsilon 1)
- DGKE (diacylglycerol kinase epsilon)
- AGK (acylglycerol kinase)
- PRKCB (protein kinase C beta)
- ARAF (A-Raf proto-oncogene, serine/threonine kinase)
- CDIPT (CDP-diacylglycerol--inositol 3-phosphatidyltransferase)
- RASGRP1 (RAS guanyl releasing protein 1)
- DGKA (diacylglycerol kinase alpha)
- DGAT2L6 (diacylglycerol O-acyltransferase 2 like 6)
- PRKD3 (protein kinase D3)
- PLCG2 (phospholipase C gamma 2)
- AKAP13 (A-kinase anchoring protein 13)
- CDC42BPB (CDC42 binding protein kinase beta)
- PLCB1 (phospholipase C beta 1)
- CHPT1 (choline phosphotransferase 1)
- PLCB4 (phospholipase C beta 4)
- PITPNM1 (phosphatidylinositol transfer protein membrane associated 1)
- PLCD1 (phospholipase C delta 1)
- PRKCE (protein kinase C epsilon)
- UNC13B (unc-13 homolog B)
- KSR1 (kinase suppressor of ras 1)
- PLPP3 (phospholipid phosphatase 3)
- DGKZ (diacylglycerol kinase zeta)
- DGKK (diacylglycerol kinase kappa)
- SNTG1 (syntrophin gamma 1)
- DGKB (diacylglycerol kinase beta)
- ARHGEF28 (Rho guanine nucleotide exchange factor 28)
- CDC42BPA (CDC42 binding protein kinase alpha)
- CDS1 (CDP-diacylglycerol synthase 1)
- SGMS2 (sphingomyelin synthase 2)
- DGKD (diacylglycerol kinase delta)
- CHN2 (chimerin 2)
- DGKQ (diacylglycerol kinase theta)
- PRKCZ (protein kinase C zeta)
- PLCB3 (phospholipase C beta 3)
- DGKH (diacylglycerol kinase eta)
- DGAT1 (diacylglycerol O-acyltransferase 1)
- PRKCQ (protein kinase C theta)
- PNLIPRP2 (pancreatic lipase related protein 2 (gene/pseudogene))
- PLCD4 (phospholipase C delta 4)
- CDS2 (CDP-diacylglycerol synthase 2)
- LIPE (lipase E, hormone sensitive type)
- MYO9A (myosin IXA)

Set: DG(20:5(5Z,8Z,11Z,14Z,17Z)/20:4(5Z,8Z,11Z,14Z)/0:0)
Link: http://www.hmdb.ca/metabolites/HMDB07576
